# tetrahydrofolate biosynthetic process

Organism: Homo sapiens
Source: Gene Ontology annotations
Aspect: biological process
Evidence codes: IBA biological aspect of ancestor; IDA direct assay; IEA electronic annotation

The chemical reactions and pathways resulting in the formation of tetrahydrofolate, 5,6,7,8-tetrahydrofolic acid, a folate derivative bearing additional hydrogens on the pterin group.

Genes annotated directly (2):
- DHFR (dihydrofolate reductase): involved in, IDA PMID:2303423; IEA; IBA
- DHFR2 (dihydrofolate reductase 2): involved in, IEA; IBA

Genes annotated directly: involved in, IEA (4):
- FOLR1 (folate receptor alpha)
- SLC46A1 (solute carrier family 46 member 1)
- ATIC (5-aminoimidazole-4-carboxamide ribonucleotide formyltransferase/IMP cyclohydrolase)
- GCH1 (GTP cyclohydrolase 1)

Further genes annotated to more specific terms (10):
- MTHFD2L (methylenetetrahydrofolate dehydrogenase (NADP+ dependent) 2 like)
- SHMT2 (serine hydroxymethyltransferase 2)
- SHMT1 (serine hydroxymethyltransferase 1)
- TYMS (thymidylate synthetase)
- MTHFD1 (methylenetetrahydrofolate dehydrogenase, cyclohydrolase and formyltetrahydrofolate synthetase 1)
- MTHFD2 (methylenetetrahydrofolate dehydrogenase (NADP+ dependent) 2, methenyltetrahydrofolate cyclohydrolase)
- ALDH1L1 (aldehyde dehydrogenase 1 family member L1)
- MTHFR (methylenetetrahydrofolate reductase)
- MTHFD1L (methylenetetrahydrofolate dehydrogenase (NADP+ dependent) 1 like)
- MTHFS (methenyltetrahydrofolate synthetase)

Identifier: GO:0046654
Synonyms: tetrahydrofolate anabolism; tetrahydrofolate biosynthesis; tetrahydrofolate formation; tetrahydrofolate synthesis
Parent terms: is a folic acid-containing compound biosynthetic process; is a tetrahydrofolate metabolic process
Child terms with annotated genes: 10-formyltetrahydrofolate biosynthetic process (2); tetrahydrofolate interconversion (10)
